# Primary cutaneous marginal zone B-cell lymphoma

Organism: Homo sapiens
Source: DisGeNET, all sources
Class: Neoplastic Process

Score below 0.1, mostly text-mined (9):
MALT1, RHOH, BCL2, TNFRSF8, IGH, IL3RA, PAX5, PIM1, BCL10

UMLS: C1275321
